# NR1H3

Organism: Homo sapiens
Source: Harmonizome dataset Pathway Commons Protein-Protein Interactions
Set type: interacting protein
Association: protein-protein associations from low-throughput or high-throughput protein-protein interaction data
Measurement: association by data aggregation

nuclear receptor subfamily 1, group H, member 3. The protein encoded by this gene belongs to the NR1 subfamily of the nuclear receptor superfamily. The NR1 family members are key regulators of macrophage function, controlling transcriptional programs involved in lipid homeostasis and inflammation. This protein is highly expressed in visceral organs, including liver, kidney and intestine. It forms a heterodimer with retinoid X receptor (RXR), and regulates expression of target genes containing retinoid response elements. Studies in mice lacking this gene suggest that it may play an important role in the regulation of cholesterol homeostasis. Alternatively spliced transcript variants encoding different isoforms have been found for this gene. [provided by RefSeq, Oct 2011] (NCBI Entrez Gene Database, 10062)

Genes (42):
- AARSD1 (alanyl-tRNA synthetase domain containing 1)
- ACTN1 (actinin alpha 1)
- APP (amyloid beta precursor protein)
- BARD1 (BRCA1 associated RING domain 1)
- CEP350 (centrosomal protein 350)
- CSNK2A1 (casein kinase 2 alpha 1)
- EDF1 (endothelial differentiation related factor 1)
- EIF3I (eukaryotic translation initiation factor 3 subunit I)
- FKBP5 (FKBP prolyl isomerase 5)
- FKBPL (FKBP prolyl isomerase like)
- FOXO3 (forkhead box O3)
- HNF4A (hepatocyte nuclear factor 4 alpha)
- HSP90AA1 (heat shock protein 90 alpha family class A member 1)
- HSP90AB1 (heat shock protein 90 alpha family class B member 1)
- ING3 (inhibitor of growth family member 3)
- KAT2B (lysine acetyltransferase 2B)
- KDM1A (lysine demethylase 1A)
- LZTR1 (leucine zipper like post translational regulator 1)
- MLF1 (myeloid leukemia factor 1)
- MSTO1 (misato mitochondrial distribution and morphology regulator 1)
- NCOA1 (nuclear receptor coactivator 1)
- NCOA3 (nuclear receptor coactivator 3)
- NCOA6 (nuclear receptor coactivator 6)
- NCOR1 (nuclear receptor corepressor 1)
- NR0B2 (nuclear receptor subfamily 0 group B member 2)
- NR3C1 (nuclear receptor subfamily 3 group C member 1)
- NRIP1 (nuclear receptor interacting protein 1)
- PIAS1 (protein inhibitor of activated STAT 1)
- PPARA (peroxisome proliferator activated receptor alpha)
- PSMC5 (proteasome 26S subunit, ATPase 5)
- RARA (retinoic acid receptor alpha)
- RXRA (retinoid X receptor alpha)
- RXRB (retinoid X receptor beta)
- RXRG (retinoid X receptor gamma)
- SIRT1 (sirtuin 1)
- SRC (SRC proto-oncogene, non-receptor tyrosine kinase)
- SS18L1 (SS18L1 subunit of BAF chromatin remodeling complex)
- SUV39H1 (SUV39H1 histone lysine methyltransferase)
- SYT1 (synaptotagmin 1)
- TMEM161A (transmembrane protein 161A)
- UBC (ubiquitin C)
- ZXDC (ZXD family zinc finger C)

Link: http://www.ncbi.nlm.nih.gov/gene/10062
